Gene set: FGFR3
Organism: Homo sapiens
Source: Harmonizome dataset KEA Substrates of Kinases
Set type: kinase
Association: substrate-kinase associations from low-throughput or high-throughput phosphoproteomics data
Measurement: association by data aggregation
fibroblast growth factor receptor 3. This gene encodes a member of the fibroblast growth factor receptor (FGFR) family, with its amino acid sequence being highly conserved between members and among divergent species. FGFR family members differ from one another in their ligand affinities and tissue distribution. A full-length representative protein would consist of an extracellular region, composed of three immunoglobulin-like domains, a single hydrophobic membrane-spanning segment and a cytoplasmic tyrosine kinase domain. The extracellular portion of the protein interacts with fibroblast growth factors, setting in motion a cascade of downstream signals, ultimately influencing mitogenesis and differentiation. This particular family member binds acidic and basic fibroblast growth hormone and plays a role in bone development and maintenance. Mutations in this gene lead to craniosynostosis and multiple types of skeletal dysplasia. Three alternatively spliced transcript variants that encode different protein isoforms have been described. [provided by RefSeq, Jul 2009] (NCBI Entrez Gene Database, 2261)
Link: http://www.ncbi.nlm.nih.gov/gene/2261

Genes (9):
- DYRK1A (dual specificity tyrosine phosphorylation regulated kinase 1A)
- FGFR3 (fibroblast growth factor receptor 3)
- PLCG1 (phospholipase C gamma 1)
- PTEN (phosphatase and tensin homolog)
- PTK2B (protein tyrosine kinase 2 beta)
- RPS6KA3 (ribosomal protein S6 kinase A3)
- SMA4
- STAT1 (signal transducer and activator of transcription 1)
- STAT3 (signal transducer and activator of transcription 3)
